# absent cerebellar foliation

Organism: Mus musculus (genes given as human orthologs)
Source: Harmonizome dataset MPO Gene-Phenotype Associations
Set type: phenotype
Association: gene-phenotype associations from phenotyping studies of knockout mice
Measurement: association by various assays depending on phenotype

missing small branches of the cerebellar lobules (Mammalian Phenotype Ontology, MP_0000853)

Genes (7):
NFIB ATOH1 DAB1 LMNB2 RELN PLXNB2 CXCR4

Link: http://www.informatics.jax.org/searches/Phat.cgi?id=MP:0000853
